Organism: Homo sapiens
Source: Harmonizome dataset HMDB Metabolites of Enzymes
Set type: metabolite
Association: protein-metabolite associations by manual literature curation
Measurement: association by literature curation

Genes (34):
- APOA1 (apolipoprotein A1)
- APOA4 (apolipoprotein A4)
- APOA5 (apolipoprotein A5)
- APOB (apolipoprotein B)
- APOC3 (apolipoprotein C3)
- APOE (apolipoprotein E)
- CD36 (CD36 molecule (CD36 blood group))
- CEL (carboxyl ester lipase)
- CES1 (carboxylesterase 1)
- CETP (cholesteryl ester transfer protein)
- CPT1A (carnitine palmitoyltransferase 1A)
- CPT1B (carnitine palmitoyltransferase 1B)
- CPT2 (carnitine palmitoyltransferase 2)
- DGAT1 (diacylglycerol O-acyltransferase 1)
- DGAT2 (diacylglycerol O-acyltransferase 2)
- LIPA (lipase A, lysosomal acid type)
- LIPC (lipase C, hepatic type)
- LIPE (lipase E, hormone sensitive type)
- LIPF (lipase F, gastric type)
- LIPG (lipase G, endothelial type)
- LPL (lipoprotein lipase)
- MGLL (monoglyceride lipase)
- MOGAT1 (monoacylglycerol O-acyltransferase 1)
- MOGAT2 (monoacylglycerol O-acyltransferase 2)
- MOGAT3 (monoacylglycerol O-acyltransferase 3)
- MTTP (microsomal triglyceride transfer protein)
- P4HB (prolyl 4-hydroxylase subunit beta)
- PLB1 (phospholipase B1)
- PNLIP (pancreatic lipase)
- PNLIPRP1 (pancreatic lipase related protein 1)
- PNLIPRP2 (pancreatic lipase related protein 2 (gene/pseudogene))
- PNPLA3 (patatin like domain 3, 1-acylglycerol-3-phosphate O-acyltransferase)
- PNPLA4 (patatin like domain 4, phospholipase and triacylglycerol lipase)
- SLC27A1 (solute carrier family 27 member 1)

Gene set: TG(18:3(9Z,12Z,15Z)/20:1(11Z)/20:4(8Z,11Z,14Z,17Z))
Link: http://www.hmdb.ca/metabolites/HMDB55227
